Isodon eriocalyx: curated Gene Ontology annotations
Source: UniProt-GOA
Evidence codes: IDA direct assay

ent-kaurene biosynthetic process (biological process, GO:0033332)
- KS1 (Ent-kaurene synthase 1, chloroplastic): involved in, IDA PMID:30496917

miltiradiene biosynthetic process (biological process, GO:1901946)
- CPS3 (Ent-copalyl diphosphate synthase 3): involved in, IDA PMID:30496917
- CPS1 (Ent-copalyl diphosphate synthase 1): involved in, IDA PMID:22284743
- CPS2 (Ent-copalyl diphosphate synthase 2): involved in, IDA PMID:22284743

terpenoid biosynthetic process (biological process, GO:0016114)
- CPS3: involved in, IDA PMID:30496917
- CPS1: involved in, IDA PMID:22284743
- KS1: involved in, IDA PMID:30496917
- CPS2: involved in, IDA PMID:22284743

ent-copalyl diphosphate synthase activity (molecular function, GO:0009905)
- CPS3: enables, IDA PMID:30496917
- CPS1: enables, IDA PMID:22284743
- CPS2: enables, IDA PMID:22284743

ent-kaurene synthase activity (molecular function, GO:0009899)
- KS1: enables, IDA PMID:30496917
